Gene set: Fetal Development-L1-Adrenocortical Cells
Species: Homo sapiens
Database: Enrichr library Azimuth 2023
Set type: marker genes of a cell type
Resource: https://azimuth.hubmapconsortium.org/

Genes (9):
- CYP11A1 (cytochrome P450 family 11 subfamily A member 1)
- CYP17A1 (cytochrome P450 family 17 subfamily A member 1)
- DHCR24 (24-dehydrocholesterol reductase)
- DLK1 (delta like non-canonical Notch ligand 1)
- FDX1 (ferredoxin 1)
- LDLR (low density lipoprotein receptor)
- RBM47 (RNA binding motif protein 47)
- SCARB1 (scavenger receptor class B member 1)
- SH3BP5 (SH3 domain binding protein 5)
